GO term: negative regulation of citrulline biosynthetic process
Species: Homo sapiens
Database: Gene Ontology annotations
Description: Any process that stops, prevents or reduces the frequency, rate or extent of citrulline biosynthetic process.
Identifier: GO:1903249
Synonyms: down regulation of citrulline anabolism; down regulation of citrulline biosynthesis; down regulation of citrulline biosynthetic process; down regulation of citrulline formation; down regulation of citrulline synthesis; down-regulation of citrulline anabolism
Parent terms: is a negative regulation of small molecule metabolic process; is a regulation of citrulline biosynthetic process; is a negative regulation of amino acid biosynthetic process
Regulates: negatively regulates L-citrulline biosynthetic process
Aspect: biological process
Evidence codes: IDA direct assay

Genes annotated directly (1):
- ATP2B4 (ATPase plasma membrane Ca2+ transporting 4): involved in, IDA PMID:19278978
